isolated growth hormone deficiency type IA
Mus musculus, Rat Genome Database disease ontology annotations

An isolated growth hormone deficiency characterized by autosomal recessive inheritance of severe dwarfism with onset by 6 months of age and variable development of antibodies to growth hormone following exogenous supplementation that has material basis in null mutations in the GH1 gene on chromosome 17q23.3.

Identifier: DOID:0060873
Synonyms: ATELEIOTIC DWARFISM; IGHD1A; IGHD IA; ILLIG-type growth hormone deficiency; isolated growth hormone deficiency, autosomal recessive; Isolated growth hormone deficiency, type 1b
Parent terms: is a isolated growth hormone deficiency
Evidence codes: IAGP association of genotype and phenotype; ISO sequence orthology

Genes annotated directly (5):
- Brca2 (breast cancer 2, early onset): ISO from ClinVar PMID:24389050
- Dna2 (DNA replication helicase/nuclease 2): ISO PMID:24389050
- Gh (growth hormone): ISO from CTD; ISO from OMIM; ISO PMID:14594175; 1 more
- Ghrh (growth hormone releasing hormone): IAGP from MouseDO
- Ghrhr (growth hormone releasing hormone receptor): ISO from ClinVar PMID:19567534
